GO term: cytoplasmic side of endoplasmic reticulum membrane
Species: Danio rerio
Database: Gene Ontology annotations
Description: The leaflet of the endoplasmic reticulum membrane that faces the cytoplasm, including any protein embedded in, attached to, or peripherally associated with it.
Identifier: GO:0098554
Parent terms: is a cytoplasmic side of membrane; part of endoplasmic reticulum membrane
Child terms with annotated genes: cytoplasmic side of rough endoplasmic reticulum membrane (2)
Aspect: cellular component
Evidence codes: IBA biological aspect of ancestor; IEA electronic annotation

Genes annotated directly (3):
- epm2a (EPM2A glucan phosphatase, laforin): located in, IEA
- hm13 (histocompatibility (minor) 13): is active in, IBA
- sppl2b (signal peptide peptidase like 2B): is active in, IBA

Further genes annotated to more specific terms (2):
rpl27 rps28
